Organism: Homo sapiens
Source: ChEA3 tissue library, prostate
Content: genes co-expressed with the factor in samples of this tissue

Co-expressed genes (300):
TEKTIP1 RP1-85D24.1 STPG3 AGRN TMEM132A NDOR1 SLC2A4RG INPP5E CSNK1G2 LHB DHCR7 IKBKGP1 CYP26A1 ITPKA RP11-178C3.8 F13A1 NKX2-8 CDH24 MVD PTBP1 LRFN4 C11orf42 TMUB1 CHTF18 RP1-85D24.3
UTS2R SPATA25 FBXL6 CDKN2A ANAPC2 CARD9 TP53I13 HNRNPA0 NELFB MAP3K10 RP11-229P13.27 MGAT4B SLC46A2 GGN DVL2 ZNF598 SLC4A2 MEX3D SIRT6 FDPS RP11-80H5.5 ADAMTS13 ZNF787 AC104650.1 PAXX
PDF YBX2P1 PLEKHH3 KHSRP CACTIN MSLNL MAP2K7 NELFA OGFR CDK9 INAFM1 DYNC2I2 RABL6 FBXW5 LMNB2 ANKRD9 POLD1 POLRMT TCF3 RP11-295K3.1 CFAP119 C21orf58 CEP170B SCAF1 TSSK5P
DAZAP1 CARD19 TOR4A MELTF CTSD SAMD1 CBARP CFAP144P1 MAPK7 TMEM259 CAPN15 SSNA1 PHB1P5 SCT SACK1H HGS CTD-2319I12.3 JAG2 BCL9L RAPSN CEBPB RP11-383J24.2 PPP1R35 NFKB2 SPDYE17
PLEKHG4 MIGA2 SNAPC4 UHRF1 SCRIB LIME1 MEN1 PKN3 FPGS LMTK3 GJD3 IQGAP3 CLDN23 FOXD1 KRTAP5-9 TACC3 ABHD16B PPP1R14BP5 ZMYND19 TNIP2 RARRES2P2 SLC52A2 LCN1 PFDN2 TAF6L
SIRT7 PSORS1C2 TBC1D10B UBA52P5 FBXL19 SLX9 AC034198.7 RAVER1 RP3-344J20.1 ZAR1 BORCS6 CICP22 DUS3L TRAF2 COMTD1 U2AF2 GTPBP3 CTD-2197M16.1 RP11-1134I14.6 RPL23AP15 LSS TRBJ2-7 LCE2C GDF2 ANO8
CHST1 RHOT2 CEP131 RP3-492P14.2 SLX1A NKX2-1 RING1 PFN1 OR10AH1P CCDC85B RELL2 MYPOP ABCA7 GZMM RP11-599J14.2 OCM GAS2L1P2 HMHB1 MBD3 CCDC166 TRBV23-1 CNTROB RP11-307I2.1 RP3-455E7.1 GIMAP3P
CTD-2105E13.6 AC012362.3 PRKAR1B SLCO6A1 SOD1P3 SCGB2A2 CCDC71L CA15P1 UBALD2 ZNF579 GAS2L1 LSR PPAN-P2RY11 RP11-89B16.2 CATSPER1 RP11-551L14.7 INTS1 OR52K1 TMEM250 NKX6-1 SLC9A3 AC006483.5 SRRT VARS2 OR2AT1P
AGPAT2 TRPC2 CCHCR1 CMTM1 BCAN FNDC1 SF3A2 PRRX2 MTA1 NPPB E2F1 REXO1 RP11-47A17.2 GTPBP2 RP11-9E13.4 RP11-252I14.1 PPM1AP1 RP1-281H8.3 TELO2 OR9Q1 DAPK3 RP11-736N17.11 CH507-216K13.1 RP11-507K13.6 H1-10
ERF RP11-249L12.1 GLI4 PITX1 FHOD1 PHB1P7 RPS6KA4 PKMYT1 ILF3 MCIDAS RBM42 INO80B RP11-460N20.3 PPP1R26 FZD2 TIGD5 ABHD17A RCE1 KIF18B AGAP3 SPAG4 KLC2 RECQL4 GOLGA2P1 OPN4
MAF1 RP11-369K16.1 TMEM190 SYCE1L CPSF4 SH3GL1 CLUH NACC1 RGS3 SETD1A GTF2H4 MAFG HSPA8P11 RP1-200G19.1 ZNF282 DCAF15 C8orf48 HNRNPAB RNF44 AC005154.8 ZNF628 KLF16 ADRM1 MUS81 SPINT2
PVRIG2P LY6H KMT5C WRNIP1 UBTD1 TSGA10IP PABPC1L CTD-2318O12.1 SLC75A1 RP11-276H19.4 PKM LSM14B FASTK SBK3 RP11-341D18.5 MTCO1P4 C6orf136 DPY19L2P5 RP11-154P18.2 DHX38 TBATA UNC93B1 RP13-766D20.1 CCIN LSM7

Transcription factor: SCX (scleraxis bHLH transcription factor)
